Organism: Homo sapiens
Source: Rat Genome Database Pathway Ontology annotations
Evidence codes: EXP inferred from experiment

Genes annotated directly (1):
- ACE (angiotensin I converting enzyme): EXP from SMPDB

Pathway: ramipril pharmacokinetics pathway
The pathway of processing - absorption, distribution, metabolism or elimination - of ramipril, an ACE inhibitor. Genetic variations can result in changes in the availability of the drug.
Identifier: PW:0001711
Parent terms: is a ACE inhibitor pharmacokinetics pathway; is a ramipril drug pathway
